microRNA set: U2AF2
Species: Homo sapiens
Database: miEAA, miRTarBase mature

microRNAs (55):
hsa-miR-3163, hsa-miR-6856-5p, hsa-miR-486-3p, hsa-miR-4698, hsa-miR-4743-5p, hsa-miR-6743-5p, hsa-miR-6781-5p, hsa-miR-4721, hsa-miR-3529-3p, hsa-miR-762, hsa-miR-6888-5p, hsa-miR-588, hsa-miR-542-5p, hsa-miR-4529-5p, hsa-miR-6722-3p, hsa-miR-4442, hsa-miR-8063, hsa-miR-1226-5p, hsa-miR-4435, hsa-miR-1207-5p, hsa-miR-185-3p, hsa-miR-4688, hsa-miR-5001-5p, hsa-miR-671-5p, hsa-miR-4751,
hsa-miR-3184-5p, hsa-miR-92b-3p, hsa-miR-196a-5p, hsa-miR-4498, hsa-miR-455-3p, hsa-miR-3144-5p, hsa-miR-3064-3p, hsa-miR-4508, hsa-miR-210-3p, hsa-miR-5787, hsa-miR-3178, hsa-miR-4505, hsa-miR-92a-3p, hsa-miR-548s, hsa-miR-3065-5p, hsa-miR-6089, hsa-miR-4763-3p, hsa-miR-6762-5p, hsa-miR-324-3p, hsa-miR-6758-5p, hsa-miR-1909-3p, hsa-miR-6721-5p, hsa-miR-4701-5p, hsa-miR-423-5p, hsa-miR-4486,
hsa-miR-3187-3p, hsa-miR-4492, hsa-miR-6845-5p, hsa-miR-1252-5p, hsa-miR-615-3p
